MP_ABNORMAL_SPLEEN_ENZYME_COENZYME_ACTIVITY
Mus musculus, MSigDB 2026.2.Mm, Mammalian Phenotype Ontology

altered ability of any enzyme or their cofactors, to act as catalysts to induce chemical changes in other substances in the spleen

Exact source: MP:0014952

Members (9):
Asah1, Cd38, Dsel, Galc, Gba1, Lpin1, Lpin3, Tpi1, Uros
